# TG(20:4(8Z,11Z,14Z,17Z)/o-18:0/22:5(7Z,10Z,13Z,16Z,19Z))

Organism: Homo sapiens
Source: Harmonizome dataset HMDB Metabolites of Enzymes
Set type: metabolite
Association: protein-metabolite associations by manual literature curation
Measurement: association by literature curation

Genes (34):
APOA1, APOA4, APOA5, APOB, APOC3, APOE, CD36, CEL, CES1, CETP, CPT1A, CPT1B, CPT2, DGAT1, DGAT2, LIPA, LIPC, LIPE, LIPF, LIPG, LPL, MGLL, MOGAT1, MOGAT2, MOGAT3,
MTTP, P4HB, PLB1, PNLIP, PNLIPRP1, PNLIPRP2, PNPLA3, PNPLA4, SLC27A1

Link: http://www.hmdb.ca/metabolites/HMDB55683
